# response to dithiothreitol

Organism: Rattus norvegicus
Source: Gene Ontology annotations
Aspect: biological process
Evidence codes: ISO sequence orthology

Any process that results in a change in state or activity of a cell or an organism (in terms of movement, secretion, enzyme production, gene expression, etc.) as a result of a dithiothreitol stimulus.

Genes annotated directly (1):
- Kat7 (lysine acetyltransferase 7): involved in, ISO

Further genes annotated to more specific terms (2):
- Gdf1 (growth differentiation factor 1)
- Cers1 (ceramide synthase 1)

Identifier: GO:0072720
Synonyms: response to 1,4-dithiothreitol; response to DTT
Parent terms: is a response to oxygen-containing compound
Child terms with annotated genes: cellular response to dithiothreitol (2)
